GO term: ketoreductase activity
Species: Saccharomyces cerevisiae S288C
Database: Gene Ontology annotations
Description: Catalysis of the reduction of a ketone group to form the corresponding alcohol.
Identifier: GO:0045703
Parent terms: is a oxidoreductase activity, acting on CH-OH group of donors
Aspect: molecular function
Evidence codes: IEA electronic annotation; IMP mutant phenotype

Genes annotated directly (1):
- IFA38 (ketoreductase): enables, IMP PMID:12087109; IEA
